Splat_365, allen brain
Homo sapiens, Human Reference Atlas ASCT+B tables

Located in: brain
Organ: allen brain
References: Siletti, Kimberly et al. 2022. "Transcriptomic diversity of cell types across the adult human brain." bioRxiv. https://doi.org/10.1101/2022.10.12.511898; https://doi.org/10.1101/2022.10.12.511898

Gene markers (6):
- GNAS (GNAS complex locus)
- CALM1 (calmodulin 1)
- ZFHX3 (zinc finger homeobox 3)
- CNTN1 (contactin 1)
- HTR2C (5-hydroxytryptamine receptor 2C)
- MEIS2 (Meis homeobox 2)
